# AP-3 adaptor complex

Organism: Gallus gallus
Source: Gene Ontology annotations
Aspect: cellular component
Evidence codes: IBA biological aspect of ancestor; IEA electronic annotation

A heterotetrameric AP-type membrane coat adaptor complex that consists of beta3, delta, mu3 and sigma3 subunits and is found associated with endosomal membranes. AP-3 does not appear to associate with clathrin in all organisms. In at least humans, the AP-3 complex can be heterogeneric due to the existence of multiple subunit isoforms encoded by different genes (beta3A and beta3B, mu3A and mu3B, and sigma3A and sigma3B).

Genes annotated directly (6):
- AP3M1 (adaptor related protein complex 3 mu 1 subunit): part of, IBA
- AP3M2 (adaptor related protein complex 3 mu 2 subunit): part of, IBA
- VPS41 (VPS41 subunit of HOPS complex): colocalizes with, IEA
- VPS18 (VPS18 core subunit of CORVET and HOPS complexes): colocalizes with, IEA
- AP3D1 (adaptor related protein complex 3 delta 1 subunit): part of, IEA; IBA
- VPS33A (VPS33A core subunit of CORVET and HOPS): colocalizes with, IEA

Genes annotated directly: part of, IEA (4):
- AP3S2 (adaptor related protein complex 3 sigma 2 subunit)
- AP3B2 (adaptor related protein complex 3 beta 2 subunit)
- AP3B1 (adaptor related protein complex 3 beta 1 subunit)
- AP3S1 (adaptor related protein complex 3 sigma 1 subunit)

Identifier: GO:0030123
Parent terms: is a AP-type membrane coat adaptor complex
